Organism: Mus musculus
Source: miEAA, miRWalk Pathways mature

microRNAs (28):
mmu-let-7b-5p, mmu-miR-103-3p, mmu-miR-122-5p, mmu-miR-134-5p, mmu-miR-136-5p, mmu-miR-143-3p, mmu-miR-145a-5p, mmu-miR-149-5p, mmu-miR-15a-5p, mmu-miR-17-5p, mmu-miR-181a-5p, mmu-miR-190a-5p, mmu-miR-19b-3p, mmu-miR-1a-3p, mmu-miR-223-3p, mmu-miR-24-3p, mmu-miR-26a-5p, mmu-miR-297a-5p, mmu-miR-301b-3p, mmu-miR-30e-5p, mmu-miR-324-3p, mmu-miR-340-5p, mmu-miR-34b-5p, mmu-miR-362-5p, mmu-miR-425-5p,
mmu-miR-758-3p, mmu-miR-7b-5p, mmu-miR-9-5p

microRNA set: WP1246 Hypothetical Network for Drug Addiction
